Waardenburg syndrome type 4A
Homo sapiens, Rat Genome Database disease ontology annotations

A Waardenburg syndrome characterized by pigmentary abnormalities of the hair, skin, and eyes, congenital sensorineural hearing loss, and Hirschsprung disease that has material basis in heterozygous or homozygous mutation in the EDNRB gene on chromosome 13q22.

Identifier: DOID:0110953
Synonyms: Waardenburg syndrome type IVA; WAARDENBURG SYNDROME WITH HIRSCHSPRUNG DISEASE, TYPE 4A; WS4A
Parent terms: is a Waardenburg Syndrome Type 4
Evidence codes: IAGP association of genotype and phenotype; ISS sequence or structural similarity

Genes annotated directly (1):
- EDNRB (endothelin receptor type B): IAGP from ClinVar; IAGP from OMIM; IAGP from ClinVar PMID:10458491; 3 more
